# T0901317 CTD 00003912

Organism: Homo sapiens
Source: Enrichr library DSigDB
Set type: genes related to a drug: targets, kinase assay hits, perturbation signatures and literature links
Resource: http://tanlab.ucdenver.edu/DSigDB/DSigDBv1.0/

Genes (63):
ABCA1, ABCG1, ACACA, ADAM10, ADAM17, APOA1, APOE, APOM, AR, ATXN2, CCL2, CETP, CGA, CXCL8, CYP1A1, CYP2B6, CYP3A4, CYP7B1, ESRRG, FASN, FSHB, G6PC1, HNF4A, HNF4G, ICAM1,
IFNG, LDLR, LIPG, LPL, NCOA1, NCOR1, NFE2L2, NR1H2, NR1H3, NR1H4, NR1I2, NR1I3, NR2F1, NR3C1, NR4A2, NR4A3, NR5A1, PLCG1, PLTP, PPARA, PRNP, RARA, RARB, RARG, RORA,
RORC, RXRA, SCARB1, SCD, SELE, SESN2, SNCA, SREBF1, STAT1, SULT2A1, TNF, TNFSF15, VCAM1
